Organism: Homo sapiens
Source: DisGeNET, all sources
Class: Neoplastic Process

Score 0.1 to 0.3 (1):
- ERBB2 (erb-b2 receptor tyrosine kinase 2)

Score below 0.1, mostly text-mined (39):
ESR1 TP53 SMUG1 PIK3CA GABARAPL1 NAT1 FAS ATM BCL2 BCS1L CDK1 FGFR4 GSTM1 GSTT1 IL6 IL10 KRT19 EPCAM MMP11 MYBL2 SERPINE1 PGR POU1F1 HTRA1 RARA
SLC20A1 TTK VEGFC TAGLN2 NET1 UBE2C SIRT3 SIRT7 KRT20 MCM10 GATM ZNF469 C10orf90 MAGEC3

Disease: Node-positive breast cancer
UMLS: C3160887
